# YWHAE (tyrosine 3-monooxygenase/tryptophan 5-monooxygenase activation protein epsilon)

Organism: Homo sapiens
Source: LncTarD

Negatively regulated targets (2):
- miR-323a-3p: Colorectal cancer, sponge, cell cycle(+);KRAS/ERK1/2 signaling pathway(+);PI3K/AKT signaling pathway(+); PMID 31238337
- miR-532-5p: Colorectal cancer, sponge, cell cycle(+);KRAS/ERK1/2 signaling pathway(+);PI3K/AKT signaling pathway(+); PMID 31238337
